Disease: MUNGAN SYNDROME
Species: Homo sapiens
Database: DisGeNET, all sources
UMLS: C1969653
Class: Disease or Syndrome

Score 0.3 or more (2):
RAD21, TXNDC15

Score 0.1 to 0.3 (1):
- UTP23 (UTP23 small subunit processome component)

Score below 0.1, mostly text-mined (12):
ORC1, CDC6, CDC45, GMNN, RAD21, GH1, IGF1, MCM5, PAX6, PLXNA2, CASK, ORC6
